arylsulfatase activity
Mus musculus, Gene Ontology annotations

Catalysis of the reaction: a phenol sulfate + H2O = a phenol + sulfate.

Identifier: GO:0004065
Synonyms: arylsulphatase activity
Parent terms: is a sulfuric ester hydrolase activity
Aspect: molecular function
Evidence codes: IBA biological aspect of ancestor; IDA direct assay; IEA electronic annotation; ISO sequence orthology; ISS sequence or structural similarity

Genes annotated directly (8):
- Arsa (arylsulfatase A): enables, IBA; ISO; IEA
- Arsb (arylsulfatase B): enables, IDA PMID:7470017
- Arsg (arylsulfatase G): enables, IDA PMID:25135642; ISS; IBA; ISO
- Arsk (arylsulfatase K): enables, IEA; ISS; IBA; ISO
- Galns (galactosamine (N-acetyl)-6-sulfatase): enables, IBA
- Sts (steroid sulfatase): enables, IBA
- Sulf1 (sulfatase 1): enables, IEA; ISS; ISO; ISO PMID:12368295
- Sulf2 (sulfatase 2): enables, IEA; ISS; ISO; ISO PMID:12368295

Shown not to apply (1):
- Arsg : enables, ISS
